dUTP diphosphatase activity
Arabidopsis thaliana, Gene Ontology annotations

Catalysis of the reaction: dUTP + H2O = dUMP + H+ + diphosphate.

Identifier: GO:0004170
Synonyms: dUTP pyrophosphatase activity
Parent terms: is a nucleoside triphosphate diphosphatase activity
Aspect: molecular function
Evidence codes: IBA biological aspect of ancestor; IEA electronic annotation

Genes annotated directly (1):
- DUT1 (DUTP-PYROPHOSPHATASE-LIKE 1): enables, IEA; IBA
